Macrophages, NA
Homo sapiens, singleCellBase

Papers: Organoid Modeling of the Tumor Immune Microenvironment | Intra-and Inter-cellular Rewiring of Human Colon during Uicerative Colitis
Tissue: NA

Markers, PMID 30550791 (6):
- CD14 (CD14 molecule)
- CD163 (CD163 molecule)
- CD68 (CD68 molecule)
- CSF1R (colony stimulating factor 1 receptor)
- MRC1 (mannose receptor C-type 1)
- MSR1 (macrophage scavenger receptor 1)

Markers, PMID 31348891 (39):
- ADORA3 (adenosine A3 receptor)
- AIF1 (allograft inflammatory factor 1)
- ATP6V0D2 (ATPase H+ transporting V0 subunit d2)
- C1QA (complement C1q A chain)
- C1QB (complement C1q B chain)
- C1QC (complement C1q C chain)
- CCL18 (C-C motif chemokine ligand 18)
- CD163 (CD163 molecule)
- CD163L1 (CD163 molecule like 1)
- CD209 (CD209 molecule)
- CD300LB (CD300 molecule like family member b)
- CD74 (CD74 molecule)
- CRHBP (corticotropin releasing hormone binding protein)
- DSE1L3
- FOLR2 (folate receptor beta)
- GSDMA (gasdermin A)
- HLA-DPB1 (major histocompatibility complex, class II, DP beta 1)
- HLA-DRA (major histocompatibility complex, class II, DR alpha)
- HLA-DRB1 (major histocompatibility complex, class II, DR beta 1)
- IGSF6 (immunoglobulin superfamily member 6)
- LILRB5 (leukocyte immunoglobulin like receptor B5)
- LYZ (lysozyme)
- MMP
- MS4A4A (membrane spanning 4-domains A4A)
- MS4A6A (membrane spanning 4-domains A6A)
- MS4A7 (membrane spanning 4-domains A7)
- MSR1 (macrophage scavenger receptor 1)
- OTOA (otoancorin)
- PKD2L1 (polycystin 2 like 1, transient receptor potential cation channel)
- PLA2G7 (phospholipase A2 group VII)
- RAB42 (RAB42, member RAS oncogene family)
- RN7SL138P (RNA, 7SL, cytoplasmic 138, pseudogene)
- RP5-899E9.1
- SDS (serine dehydratase)
- SIGLEC1 (sialic acid binding Ig like lectin 1)
- STAB1 (stabilin 1)
- TREM2 (triggering receptor expressed on myeloid cells 2)
- TYROBP (transmembrane immune signaling adaptor TYROBP)
- VSIG4 (V-set and immunoglobulin domain containing 4)
